Transcription factor: ATF7 (activating transcription factor 7) (part 3 of 4)
Species: Homo sapiens
Database: TFLink, small- and large-scale evidence

Targets, continued:
TMEM87B, DHFR, PPP1R12B, TRNT1, SMARCAL1, COIL, SLC25A15, RPL18, SLC2A2, DHCR7, ARL5A, HSCB, PTGER4, CHUK, PNKD, MOV10L1, PLSCR3, APH1A, ACAP2, JTB, ZBTB11, BBS1, CCDC93, AMIGO1, APPBP2,
BUB1, UBE2F, GPATCH3, ZNF850, SF3B4, ZNF277, VPS26C, LYPLA2, ARPC4, CNTRL, DYNC2I2, IREB2, ZNF35, PLEKHH1, DYRK1A, RBM10, FTSJ1, DPCD, ZNF518A, ADAP1, SLC60A2, TCP10L, TLN1, CCT4, GNAT2,
GLIPR1L2, GOLGA6L2, BLK, ACADS, TAF7, RAP2A, ALPL, GABRB3, VMA22, UACA, ZFP91, GLOD4, ZSWIM4, LRRC42, FBXO21, BNIP1, CHM, EVI5, PCNX4, PPP3CB, CSNK1D, HSP90B1, SCAF4, USE1, DDIT3,
ZCCHC9, CHMP4B, SLAMF1, DIPK1A, CYP4V2, CHURC1, ST3GAL6, TMEM91, TRAF3IP2, DNAJA2, DDOST, TUBGCP6, BET1, COQ10A, ZBTB7A, CCDC88C, CCDC184, PDCL3, PTPN1, GLCCI1, ARMCX6, HERC4, ZC3H11A, IFT140, TTC39C,
ADCY9, POGZ, BRIX1, STK4, MOB4, IRX5, GGPS1, ACBD3, TZMP1, ZBTB24, HAPSTR1, LETM2, C11orf96, PTP4A2, PLPP5, ADK, TENT5A, CCDC83, TRAF6, SMARCC2, GNAO1, PALM, SPRYD3, RPS23, PREPL,
ZDHHC3, DUSP12, MEF2C, ADAM15, CDNF, DYNC1H1, STXBP2, EEF1A1, MSL2, CLN8, UQCRQ, INPP5J, GDPD1, BORCS6, CPSF1, TTYH1, MAP2K5, HSPB6, TMEM170A, RAB3GAP1, BCAP29, YBX3, GPRIN1, TAX1BP3, PROS1,
APOBEC3C, SRSF5, FSTL3, COA8, NTAN1, EIF4A3, PAH, VDAC1, H1-0, KMT5C, SSH2, LRRC46, PTBP2, DCBLD2, C17orf107, GUSB, RIOX2, CACNA1S, GOLGB1, SHC1, TAS2R14, SNX22, ERRFI1, DNAJC14, FAM8A1,
SERPINB9, SLC20A2, MCIDAS, RHOT2, LSM14A, CLASRP, LETM1, CEP126, NOD1, ATG16L1, RAD51AP2, TRIM21, HEATR5A, PABPC4, TRPM4, ST20, GUF1, SNRNP27, SIRT4, PCTP, MOV10, RAB11FIP1, EIF2A, TPGS2, TM6SF1,
TICAM1, PNKP, CCDC192, RNF170, MTX1, GPR156, ZNF688, SDHAF2, VPS50, GTPBP8, MRE11, DPP4, NCR3LG1, UBTF, GTF2B, MIB2, LYST, WDR87, NLRX1, BAZ2A, C3orf85, ZCWPW2, MNS1, BAG3, TMEM242,
GPX5, ZC3H13, MAPK10, SCRN3, SPAST, NUP107, POT1, NACC1, DPH3, SEC14L2, ANKRD13C-DT, GMPS, MCTP1, OSTC, VARS1, FAM174C, SPDYC, FAM216A, YWHAQ, COX8A, COX4I1, TATDN2, TNPO3, ANG, SEL1L3,
ZNF148, RSL24D1, FAM161B, VPS29, MAN2C1, HELB, LRRIQ3, FOSB, SEM1, RGS6, SERINC4, CTSV, BORA, PFKM, SPPL3, TSSK6, ZNF678, MBLAC2, FMR1, PPP1R18, TBC1D5, MICB, FBXL16, TMEM14C, GDPGP1,
MDM2, ESYT2, C6orf62, IFI35, ABHD17A, CBX3, GARIN1B, AKTIP, SERPINB1, ARMC6, AVL9, RAB23, CCS, CCZ1B, HNRNPAB, GADD45A, TSEN54, NME1, CFAP61, OLFM2, THAP6, WDR13, TLCD4-RWDD3, PARPBP, B3GALNT2,
AP3M2, ARMCX2, FAM156A, HYKK, DHX36, ATRN, AMIGO2, PPEF1, WHRN, PPP1R10, ADGRV1, TMA7, ATP11C, DSC2, CCDC85B, CACNG2, SUPT20H, MYCBPAP, CASP3, PUS3, EPN1, IDS, EXOSC6, ARRDC4, TBC1D14,
C5, TRIM41, SEPTIN8, PEMT, CD70, COX6A1, EIF3B, NIPBL, CLCN2, PHLDA2, KEAP1, PALB2, LRCH4, GZMM, CCHCR1, ONECUT2, BUB3, CTHRC1, ZC3H7A, POLD3, IGLV1-47, RPUSD4, APBB1, REPS1, GPATCH4,
SMAD3, SBF2, HUWE1, MASP1, BRMS1, TMT1B, LGI4, MAPK9, COX16, PHLPP1, UBR7, TNFAIP2, ABHD17B, NDUFA11, SDR39U1, NRF1, NT5C1B, CPAMD8, BATF2, OR4K14, HELQ, FAABTP, NOS1AP, ZFP30, NAF1,
UHMK1, DUSP3, SLC25A23, GTF2H1, RNF113A, TRAF3IP3, ZNF202, GNPTAB, ACBD7, LYZL6, DNAL1, TRIM32, ZFYVE27, POLL, RRAGA, UGT1A8, RNF19A, FAM43A, TPRN, ROCK1, DIP2B, FBXO25, ZNF211, MOCOS, TP53,
SAXO6, TMEM273, NTRK1, ELOVL7, DUS1L, HMOX2, TCN2, B9D2, LRATD2, CKS1B, RNF11, PCM1, RRN3, DHX15, PIBF1, WDR11, TNFSF14, AGFG2, FGFRL1, DRC11L, SLC16A3, TSLP, MYOZ3, ST7L, CLYBL,
CTNNB1, RPL34, PTCD2, MYORG, MNAT1, CXCL8, ESYT1, ZSCAN26, GOLPH3L, KCNQ2, TMC8, GRAMD1C, RSRP1, UBL3, LRIF1, ARHGEF38, FKSG54, ME1, ATP8A2, CCL22, TTLL12, TUBB, SH3PXD2B, TNNI2, PPP1R14A,
ZNF222, SOAT2, IDUA, LYRM7, TUBA1A, AQP1, BAMBI, ECI1, ING1, ARHGEF1, RBL2, ZXDA, TMSB10, H2BC1, SRF, FADD, RBM41, PRR19, CD14, CBLN3, ABI3BP, LRP12, PPP2R5B, PAPOLG, DRAM2,
CENPS-CORT, UBA2, CBL, RINT1, ZFAND2A, PDCD6, WDR4, SLC49A3, SGK2, UPF1, CREB3, NFE2L3, ATP6V1A, RNF151, GLB1L3, PPP3R1, PASK, SLC35F6, ESPN, STX5, TCEAL7, TAF10, IGSF9, CASP8, SLC35G6,
SIAH1, SALL2, UROD, TTC4, HIGD2A, GOLGA1, NAP1L1, B3GNT3, PPP1R21, SYCN, NANS, SARNP, YES1, PEDS1, MAP4K2, GPT2, ST8SIA6, PRADC1, FABP3, NDUFB4, TSNAX, TPRKB, TBC1D17, INIP, FBXL8,
MCF2L, CAMKMT, RAPGEFL1, KLF13, CAST, INCENP, LYVE1, TONSL, IRGQ, ME2, NFKBID, DTNBP1, ZMYM6, CES2, PSPC1, CUL3, SNAI3, CEP43, SECTM1, ZNF551, CCDC117, ZNF852, STXBP5, TBC1D15, KCNG3,
AURKC, ARMCX3, RPL13A, MAP4K1, UQCRB, EVL, MTMR9, TBC1D2, DYNC1I2, NAT14, NFRKB, VSIG10L, USP4, TRGV9, ECHS1, AHSP, ADAMTSL4, WDR1, SELENOP, RBFA, EPS15L1, PCMTD2, RASD2, VPS33A, INTS6,
NPW, ATXN7L3, LYN, PRDM10, CHAMP1, CDCA4, EXT2, FLNC, FBL, CDA, FKBP10, FSIP1, TRAJ6, ASB1, GRAMD2B, SEMA4D, CDC7, AFDN, NDUFA7, HIBCH, ITGA9, DECR1, USP13, H2BC17, TMEM177,
PTPRU, CIT, TFE3, ALMS1, TP53RK, TIMM8A, MATR3, MYH10, SPECC1L, TRIM39, IGF2BP2, PPT1, TET2, GNB4, NUFIP1, GNAI2, COMMD9, C1orf53, FBXO38, MTFR2, TRAPPC1, SPATA20, LGALS12, NLRP3, DDX25,
PRXL2C, FOXO1, TMEM74B, DOK1, MZT2B, MAN2B1, SLC30A9, CDC42BPG, FMN1, RPS12, PIP4K2B, SMIM8, TSPAN1, FOXN2, PPM1K, SSX2IP, QARS1, CRBN, ELOVL3, FAM91A1, TOM1, GABPA, BICD2, CHRAC1, PSMA4,
DNMT1, CLUH, MAK16, FBXL18, ZNF609, ERCC6L, DNAJC28, RTN4RL2, TGDS, PCGF5, CNRIP1, RBM34, TCF4, CXorf66, MTLN, KDM4A, EARS2, RPL26, ATP5F1D, ZNF646, TULP4, NDUFAF1, RIPK3, TCEANC2, CAPN8,
PAFAH2, FKRP, EXTL2, SEMA3G, CYSTM1, SUPT4H1, DNASE2, ACAT2, CEP20, MED31, MVK, FASTKD2, WASF3, HDHD2, CCPG1, GDA, PDE7A, USP54, EIF1, ERVFRD-1, RBM17, KIF16B, TNFRSF10C, KIF3B, NCOA7,
RHBDD3, CROT, TMEM232, TKFC, PLEKHB2, RASSF1, ZNF516, NEK1, ATAD3B, LSG1, ACOT9, CIAO3, PRR18, FOXO6, PIP4K2C, MICALL2, SGIP1, SMU1, ZNF764, BMI1, C3, CEP15, KIAA2013, HROB, PTTG1IP,
SPA17, SHLD3, SGPL1, ZBTB20, UTP18, RAB37, IDI1, ZBTB10, TFG, PBX1, CEP152, ACY1, EIF1AX, SDHAF4, PNPO, TMCO1, SDHD, PPP3CA, THAP12, GORAB, DDB2, IQCC, SLC22A15, BCL3, APOM,
AZIN2, TBC1D8, NHLRC2, HLF, ACE, RCC2, MGAT5B, OR51J1, ST3GAL1, C1orf74, SSRP1, HILPDA, WDFY1, C19orf73, APOBEC3B, ANKRD9, RPS8, SGSM1, SYS1, H2AX, IFT70B, DEPDC1, TMEM38A, PRDX5, TTC39B,
GAR1, CFAP52, SDS, SAE1, DGCR8, ZC2HC1C, ATF7IP2, SENP3, GMIP, FBXO32, NAB2, SUGP2, NKAP, FAU, ZFAT, ST13, ADIRF, AGO4, RHOG, ARHGEF37, SORL1, ZNF607, CEP89, SYNJ2, PDCL,
PHPT1, COASY, SOCS7, HLA-DMB, DCHS2, RTEL1-TNFRSF6B, PSG6, FOXK2, SWT1, FBXO3, CAGE1, COMMD2, SYS1-DBNDD2, INO80C, TNFAIP3, PLIN3, CDKN2AIP, GGCX, SLC27A2, ZNF891, BMPR2, HSD11B1, YEATS4, NEK10, HSD17B6,
TRBV24-1, CDC5L, RNF14, ITPKB, CIITA, AQP10, MRPL12, TMEM178A, TMEM120B, PRKD3, SERPINB10, ERCC1, MAPRE1, COPS9, TMEM198, REEP4, MCAT, SMARCAD1, IRF2BPL, ELOVL5, ZNF493, TRIM25, RCAN3, SH3TC1, CHD7,
FSBP, RBMS3, CCDC107, PLOD3, DRG2, RPL7A, UBE2V2, TIFAB, RPL17, SMC4, BTN3A1, CWC25, PTGES2, EIF4G2, ZNF713, ZNF441, DNAJC2, SMIM26, RFX7, CELF2, OR51B5, SLC38A8, B4GALT6, TRPS1, CRYZ,
SLAIN1, FBXL17, CINP, URI1, DYNLT1, MCRIP1, TBC1D24, EPB41, ZNF620, TASOR2, ZNF514, JAGN1, RAB5A, CADM1, TDG, CLVS1, GALNT7, LRIG3, FKBP1A, LTBR, ALDH1L1, AK6, PPCS, MRPL2, KDM5A,
ZNF146, MYCBP2, TOMM5, ZBED5, PPFIBP1, CHCHD2, SLC49A4, STX3, SLC25A4, HSPA14, TCF15, AGTPBP1, MRPL35, USP8, ASB6, RAB3D, SLC25A14, RHOC, RASD1, TMEM223, SSC5D, FTCDNL1, RHOH, DLL3, DNAJA1,
GNAZ, LAP3, CFAP69, NOS3, AGPAT3, PROP1, KIAA0040, ERCC6L2, CARD10, ZNRD2, LIG1, GPR176, SLC25A3, LCN8, WDR20, RSL1D1, TAS1R1, AAR2, PCYOX1L, PTBP3, FLYWCH2, GARIN5A, MRGBP, CPS1, ARPC5,
RPN1, AQP11, EVI2B, HOXB4, CXXC4, TMEM131L, DDX46, GTF3A, ZNF789, RXRB, SRD5A1, PRKD1, ANKRD39, SUPT7L, MKNK1, MFF, RBBP8, USP3, LCMT2, PLRG1, TMEM43, TBC1D10C, CD27, CCDC85A, YBX1,
SLX4IP, TUBGCP2, ANAPC15, GAREM2, CD58, MSANTD4, MYO19, CCDC126, PRDX3, KLHDC3, IFI6, SLC46A3, MICU3, NELFB, RNF2, NAXE, MRPL16, ATP5MK, CNOT3, GOSR2, PDCD10, GEN1, DISP3, NME4, CRX,
GART, CPNE8, WSB2, CP, ALKBH7, PRICKLE2, UBE2E1, TPST1, TSR1, LIN7B, ZFHX2, FRMD8, STX8, ZNF648, NOLC1, MIEF1, PPP1CA, BANP, HCST, RAB11FIP4, PLPPR2, COXFA4L2, ZNF410, DRC12, DYNC2H1,
ELOVL1, HGFAC, ANKHD1, COQ6, NDUFS8, RTEL1, MAT2A, PTPN23, EOLA2, ATP10A, DIPK2A, LAMP1, PLEKHF1, SCIMP, VWA7, BMS1, DCAF15, NCKAP1, GPBP1L1, CCL4, ADRM1, PATZ1, DLEU1, GALNT1, RBM43,
ZNHIT3, UVSSA, PLOD1, ZPBP, POLI, RHEX, DTWD2, ACD, SRP54, RP9, GP1BB, SLC9A5, HSPA1B, ERGIC3, CCDC142, LSM10, SIDT2, UVRAG, VWA8, TANGO6, RPL19, SUN3, COL9A2, HDDC3, TCTN2,
NAIF1, DNPH1, KBTBD2, NCOA5, PIAS4, CSH1, CYB561, PEG3, PRKACA, PACS1, WFDC3, WDHD1, PRR14L, LNPEP, GRIPAP1, PHKB, SGK3, NAP1L5, SIPA1, TAB2, DNAI7, FRYL, TRAP1, ORC4, SLC39A1,
CYP2R1, C10orf143, TMEM52, PDF, RNH1, TLR5, UBOX5, HKDC1, RNF26, SEPTIN9, TMEM131, NANP, ANGEL1, ADCY4, PLGRKT, TMEM200B, PPP5C, KIAA1328, WDR62, TLNRD1, PNMA3, PRICKLE4, TMEM106B, AAAS, ALDH7A1,
PPP1R13B, PCIF1, MCM6, TNFSF4, MRTFA, SLC9A1, SHMT2, NOB1, KCNJ4, BRIP1, MTRES1, SMAD5, GPR63, ATAD2B, FAM110C, LACTB, MRPL45, MRFAP1L1, PPFIA1, PSMB1, LIMCH1, COX5B, NDUFAF6, LIN54, MANF,
SCML4, FBXO36, AHR, PLEKHG1, MIX23, ZNF462, DLGAP4, DAD1, HRC, PCDHGB3, PEX39, TSR2, DTX3L, GSN, SRRM2, ARMC8, MAPK1IP1L, OTOA, B2M, SLC36A4, ZFP62, KLHL27, IFNAR2, MRPS18C, PAAF1,
EOLA1, HLCS, APELA, CTIF, FBXO45, ALOX5AP, ATP6V1H, MAP2K4, NGEF, ARAP3, UBXN11, ZEB2, RECQL, PDCD2, ZNF236, GSS, LAMTOR2, CHRNG, NPDC1, COMMD6, ATP5MG, CD28, CREB5, GDF15, LCLAT1,
PUS7, CALU, CHRNE, DRC7, NUBPL, ABCA5, BRD9, RPS6KB1, CLTB, KLK15, MRPS35, MSH2, B3GNT7, PRRC1, FGD6, COG7, TBCCD1, DENND2A, SECISBP2, VDAC3, PDLIM7, MROH6, ABLIM2, TRIM2, ATG4C,
STT3A, COX15, HEATR5B, WDR89, SLC35B1, CRAT, STX12, NDFIP2, TRAK1, ZNF217, FBXO46, MED13, SPTBN5, SCO2, RPS29, SCNN1B, FAM110A, C11orf65, ORMDL3, TLCD3A, TMEM214, IPMK, C8orf33, CTSA, NT5C,
TBXA2R, ALG9, TRMT10A, PRLH, GPR19, MINDY1, PBK, PITRM1, TRMT11, PWP1, TNFRSF11A, CDK5RAP1, SFN, SANBR, INPP4A, CATSPER1, SIAH2, SAMD15, GPR137C, PRSS16, AKIRIN1, PAQR8, MAPDA, C17orf75, QKI,
KIF15, MAPRE3, CNTN4, NFKB2, EIF3A, AKR1C2, ZCCHC24, OSBPL8, TRIM31, TSEN15, PIN4, PTGER3, GSDME, EIF1B, TUBG1, IL12A, ECM1, IQGAP1, EME2, WDR53, GLT8D1, CFAP57, GTF2E1, ZFAND2B, EPHA4,
TCF7, STK17B, CDIPT, ABHD14B, SCN5A, QPRT, POLR3A, PMM1, MYO9A, NUDT18, AP5S1, NIPA1, RSPRY1, N4BP2, TBC1D20, ANKRD10, GCC1, NOL4, ASL, NIPA2, TRAJ22, NDUFS1, ARGLU1, CNIH1, ZNF839,
ANKRD22, REXO1, LGALS1, UBR4, COQ7, TBCA, ANKRD34A, PREP, ENPEP, MTRR, ETS1, GSDMD, VPS52, NAA15, PIH1D1, CRELD2, NPNT, RYBP, PLA1A, KCTD15, ADCY7, SYK, NEURL3, DGKE, MEAF6,
RAB1B, FSD1, STAT5A, TJP1, THUMPD3, MAP3K11, IGLV3-32, GSE1, MICOS10-NBL1, ODAD4, AUP1, ABHD15, ZFP36L1, NSRP1, MYBPHL, GPR158, WBP2NL, GCA, TMEM39A, SLC50A1, SNRPE, ZNF862, ARL2BP, UBE2D1, ARB2A,
NDUFS4, METTL8, AKAP6, BROX, KCTD2, COCH, ACTR1B, TPD52L2, TMEM121, SUGP1, PRKG2, PARK7, C7orf25, SNU13, CACYBP, MTCH1, LRRC75B, TEX30, S1PR5, CD99L2, LCORL, LZTS3, MLX, FBXW4, IL12B,
SIPA1L1, TMF1, NUP205, ZNF564, SMUG1, CD72, SMG6, SPOP, UPF2, SIGMAR1, KRAS, HJURP, DSG2, IGLV1-51, MMGT1, CDIP1, ATP2C1, MYBBP1A, NEIL3, POLE3, U2AF2, VIM, PGAP3, FBXL14, CCDC7,
LIMD2, ZDHHC21, XRCC2, IL18, THSD8, CD274, NRCAM, PATL1, UBE2G1, BMP1, TTC7A, TTLL11, PREX1, ZNF385A, RFX3, ACOT13, CEP112, ZNF440, USF1, SNX11, SCARB2, CTTN, NOC2L, ASAP1, METTL6,
RICTOR, PAGR1, FKBPL, FAM170A, LRRC36, CHKA, OCIAD1, EHD2, AHCTF1, ZNF155, OGFOD1, PCSK2, PHACTR2, TNIP2, PKIA, KNTC1, CIC, STIP1, CDK5, NCAPG, DSTN, ANAPC16, ATP6V0A2, DTX4, POLB,
ARL13B, SERBP1, RWDD3, PKP4, BLOC1S4, PIGBOS1, SMIM29, USP42, MBOAT4, EXD1, ELOC, DHX33, DPH2, KRTAP5-5, CASP7, YTHDC1, LLGL2, ILRUN, C12orf60, OAT, CHP2, PTPRO, CNOT7, CD37, ANKS6,
MED8, GRN, SP1, GET4, KCNA7, ZDHHC14, CTDP1, TRGJP2, WDR74, TRIM44, MST1R, GEMIN6, TSTD2, USP16, DEAF1, ZFYVE9, MORN3, ARHGEF9, RIOX1, DRC10, TRIM58, FGF18, MAP4, GNA12, RILPL2,
CEP104, DNAJC11, IFT52, SLC10A4, MYPOP, MPHOSPH10, NFKBIA, HEATR1, FCRLA, ENY2, AP3D1, PIGZ, ATF7, MGP, SLC30A5, NNT, SLC12A4, TMEM63C, GUCY1A1, EIF5B, NPM1, CAT, PAK2, BCL2L12, CDCA7,
MAU2, GMNN, SNRPB, FAM86C1P, TTC14, ADAMTS10, IGDCC4, USP53, ZNF799, RAB25, MCM2, ACAT1, TCTA, RASA1, LYPLAL1, ZNF33A, MEIG1, HAUS8, SUMF1, SETMAR, GPR183, FAM168B, ZBTB34, FBXO24, UTP15,
ZC3H6, JRKL, TMEM35B, C22orf46P, NUDCD1, C2orf69, DCTN1, TXNRD3, RBBP7, SFR1, PER1, FAM133B, CLDN14, RPS28, GPER1, ATRAID, MYO7A, TRAFD1, SUCNR1, LRRC23, TRAF4, CTTNBP2, PTPRK, SRD5A3, MBOAT1,
SQLE, NIBAN2, XPA, MAPT, MFAP3L, ERLEC1, ZC3HC1, CDC45, CD96, STARD3NL, SIRT3, TNFRSF12A, CCDC125, ATRX, FAM13A, CEP83, MFSD1, S1PR4, DLGAP1, SZT2, PPP1R16A, RAB34, TMEM218, TYW1, TTC39A,
MAGEB2, TOMM7, DOC2B, FYTTD1, CFAP299, ASB9, UGGT1, SLC2A1, ZMAT5, CEP55, EIF3M, SNED1, TATDN3, WDR55, FOXA2, ARIH1, ZNF845, MAPK3, ADAMTS4, MBLAC1, DPH7, ASB13, SLC16A1, CLSTN3, CGREF1,
PEBP1, IL32, LSS, FXYD2, ST8SIA4, MAX, PLAAT4, CDK11A, GTF2H5, DNAJC21, GNG2, RPS4X, TATDN1, NDUFAF2, PROB1, LRP3, BTN2A2, NAALADL1, OAZ2, ZNF347, STARD9, MSANTD1, NDUFB3, NFKBIB, MED21,
CNOT9, TET1, SLC30A3, ZMYM2, GYPA, MBD2, TMEM192, MAP3K13, RHCE, LRRC3C, PHF12, TUBGCP3, IMMP2L, NPIPB2, GMPR, HOMEZ, RANGAP1, CPQ, LCMT1, ZNF670-ZNF695, TRIR, SDHAF1, NUDT16L1, PIM3, SFT2D3,
NUCB1, EIF2B5, MKRN1, BLOC1S5, PSME1, ZKSCAN5, DHRS11, IPO4, KCNK1, CD151, C2orf81, TLCD3B, EPB41L3, SREBF2, SEPTIN7, TRIM52, RMI2, DCPS, MOCS3, NDC1, PLS1, NENF, NUDT4, PIK3C3, MINDY2,
PDE11A, PHLDB3, ERC2, CYCS, TNFAIP1, DKC1, PI4K2A, RPL18A, RNF6, IL18R1, PLD6, TRIAP1, ARHGEF39, F2RL3, ERGIC2, N4BP2L2, NCOA2, NDC80, SMG5, DCAF12, LACTB2, ZNF681, LYRM1, UBE3B, CCM2,
TTC29, FUCA1, TGIF2, ASGR1, SH3BP1, CCNB3, RCOR3, EVA1B, HSPB8, GFAP, SF3B5, APCDD1L, WDR82, ENDOG, IFNAR1, ZNF570, C5orf47, FCER2, AFG2A, SPPL2B, SPTAN1, PIP5K1C, NEMF, MRPL28, WNT2B,
RNF152, ADAMTS6, NOXA1, PRNP, ITFG2, CSE1L, TIMM23, TTC31, TMEM70, PIWIL4, RAB36, ITGAV, SHROOM1, CDK17, RPL37, PPM1E, CELF1, SLC10A3, BCORL1, APEX2, RNF135, PHF23, NIPAL1, CAPN11, RABGGTA,
GCH1, RHBDD1, GGCT, DUSP13B, LIPT1, LDLRAD4, PSMD5, STAT6, RMP64, STAU2, TLE4, B4GALT1, SSMEM1, ZBTB44, FARP2, PTPRF, GNL1, MSL3, PBXIP1, MYD88, RWDD2B, ALG11, PAICS, L3MBTL4, GAB3,
SCFD1, NEK5, TANK, ANKRD31, ZFYVE16, VMAC, LAMB1, SH3GL1, VWA5A, RAP2B, SLC25A29, LYZ, CNNM2, ABHD1, LRRC34, SLC51B, TTC16, PRUNE1, POLR3B, CTSZ, TRIM4, LHFPL5, SEZ6, SPEN, P2RY11,
CLIC1, EMC7, WIPI1, PDK1, TGFB1, C6orf120, ZFP69B, SMAD2, FGFR2, USP44, RNF213, TSTD3P, RND3, AKAP7, GRB2, METTL2A, RPLP2, BAIAP2L1, CNPPD1, SRRM5, NT5C1B-RDH14, PRKACB, ACKR2, CLEC7A, ERCC3,
IYD, TSLIG2, ADGRG7, ZC3H8, YY2, SPRED1, ZCCHC4, STAT5B, SNX21, ZNF500, CMTM3, HDIP1, SLF2, ADAM17, HEPH, VILL, SLC26A11, KARS1, FAXDC2, SYT3, ANAPC10, INTS10, IQCB1, RAP2C, KDM7A,
TESK2, KBTBD7, LNPK, RNF103, WDR12, ZNF629, CLTC, EFNA3, HARS1, EFCAB5, FAM81A, NONO, MTURN, SNPH, NUDT21, DLST, ITCH, CCDC38, TRIM35, NEDD8, ZBTB18, CKAP5, PSRC1, LRRC57, XRRA1,
PDGFA, GRK2, PTCH2, RORA, DET1, ZSWIM8, CAVIN1, OSR2, PTTG1, DHRS13, NECTIN1, VAMP2, SIRT6, RABGEF1, WDR83, ITGB1, SERPINC1, ATOSB, ZNF134, VPS25, SLC7A7, PSMD9, ERMP1, SLC18B1, FAM219B,
CFAP43, BNIP5, SLC16A6, TRGV3, AP5Z1, ASAP2, CALCOCO1, SEMA4B, EEA1, GATA1, PDCD4, KDM4C, RILP, CABP2, SHARPIN, SOX7, APBB2, ARHGDIA, P2RX7, LIPH, DLAT, ZSCAN12, PACRG, SH2D3A, PRSS21,
TOMM34, COX5A, MAMDC4, HABP4, TNFRSF14, ORMDL1, TBP, PURA, ELANE, DNPEP, DHRS3, COMMD7, ZBTB4, CGB2, SLC25A43, APEH, LEMD3, GNPDA1, FAM3C, SLC25A36, KCTD18, C3orf70, CLDN15, ZNF331, TAX1BP1,
PRMT1, SNX13, DYNLT2B, LAPTM5, RFX2, SRSF3, PPFIA3, MS4A6A, GTF2A1, SLCO2B1, C8orf74, PITX3, SPAG4, ADM2, TRMT10C, MTMR10, STARD6, PPEF2, ZFP69, SAMD10, HDAC4, ATP5PB, PSMB6, ZEB1, SERINC5,
FCRLB, CAMK2G, ZBTB32, CDK12, LIMA1, CDC25B, SLC30A1, RIBC1, ALDH9A1, UTS2B, ULK4, SH2B3, WDR27, PIK3R1, PRRC2C, SEC22A, ZNF461, INF2, TAL1, DEPDC1B, C10orf55, PATL2, UQCC4, PXT1, DPYSL2,
MGRN1, RPL31, ACTL9, YPEL4, RASGRF1, HES1, MEIS2, TESK1, ASB8, ELL2, KDM6B, ATXN10, USP51, DDX47, L1CAM, ZSWIM5, SMIM24, MAD2L2, RBM27, CBX6, ATXN1, RD3L, ZFYVE1, ZBBX, PDCD1LG2,
MLLT10, MR1, SENP1, GPR148, LOC402624, NACC2, BRD8, ISCU, BUD31, TRA2A, FAT1, KLHL2, GPD1L, ASMTL, ATPAF2, PTER, CFAP54, CCDC88A, ANO5, NEDD8-MDP1, CBX4, WDR81, PTPRH, MZT1, PANX1,
ZNF276, MLXIP, H2BC3, MARK4, TSPAN7, ZNF8, LGR5, MAGED1, APOBEC3D, LYSET, CABP1, RABIF, VPS13D, ZNF749, RRM1, TMPRSS11F, FEM1A, RPS27L, HEY1, ARFGEF1, IMPDH2, CITED4, LSM6, TUT7, PAQR3,
E2F1, TCF19, CD46, COG3, SIRT2, RNF227, NR2C2, ENTPD5, DNAJC8, ZC3H7B, TARS2, AHSG, CUL5, IP6K1, UBXN2A, NUPR1, ELF1, TRAM2, TST, PNMA8C, RNF125, AKT1S1, RPRD1A, KLHDC1, UBQLN2,
STARD5, FZD5, PGBD3, MRPL55, ARFGEF2, CLDND1, ZFAND1, IFIT5, AATF, GBA1, RUNDC3A, L3MBTL1, TIMM10, TNNI3K, MAP3K10, PLCD3, RPS16, TMEM120A, AKT3, NVL, C5orf46, RPS18, RPS26, HSD3B7, KIF1C,
POLR2G, TMEM141, SLFN12, MSI2, SPRR2A, DPF2, CAMLG, TNFRSF1A, PGK1, SMAP1, PUM2, PLPP6, EFNA5, GAB1, PPP4R3A, CRIPT, ATG4D, NFKB1, RPL12, CSTF3, CDC42EP5, ATG12, INKA2, CALML4, DCTN3,
PLEKHA1, SPMIP8, CDCA5, EXOC7, PRPF19, DAPP1, SOS1, TEX13A, PLCG2, ZNF593, PSEN1, ZFR2, WASF2, NRAP, FIGNL1, FUT4, QTGAL, GMEB1, XYLT1, ZNF70, MRPS11, IL4I1, RSU1, FXYD5, PIR,
EMC6, POR, CREBL2, AKIRIN2, ZNF575, STRADA, NCEH1, BBC3, PLCXD1, ARRDC1, SLC25A37, VSIG10, PDLIM5, CSF3R, HMGCS1, QDPR, UTP11, SDHA, PIGT, PMEL, ASB2, PET117, RTN4R, DNAJC30, B3GNT2,
PCF11, C1orf52, TNFRSF21, APOLD1, BCL2A1, DCLRE1C, SLC26A8, RAB7A, TTC21B, RPL8, H2AZ1, NFS1, NEK9, FAXC, FIP1L1, PCDH1, CCNI, KHSRP, TAOK2, ASB16, XPNPEP1, NUDT9, CHPF, SLC25A40, MED28,
CEP290, RBFOX2, WSCD2, TOMM6, TBL3, PIP5K1A, DIRAS1, USP32, FARSB, DHX35, CHTF8, SGMS1, KCTD1, NEK2, AGO3, TMEM135, CARD6, HSPB9, ANKS3, CASP9, SESN1, DNAJC10, MEX3B, DGKD, CA11,
ASXL1, ATP6V0A1, POLR3D, PDE4D, RGPD8, DNAJC5, SLC19A2, SAP30, SAMD4B, GEMIN8, ARF6, RINL, EXOC5, MRPL13, EIF2B4, PIK3R2, SAMD11, COL7A1, SMIM7, TRAJ12, H2AC7, FAM162A, LYRM4, RSAD1, SPSB2,
TMEM79, STRBP, NR4A3, PRELID2, TMC7, KRTAP10-5, KATNBL1, RUBCN, PFKFB1, PGPEP1, CLEC17A, NCBP3, ADAM28, SLC35E2A, BDP1, RALB, ELAPOR1, KCNMB4, RB1, IGF2R, KPTN, ABCA7, MIS18BP1, ARHGAP27, SCRIB,
MTREX, VPS13C, ORC6, EIF2B2, IK, ELMO2, CTSC, IGKV1D-17, NUMB, FGFBP2, SHC2, CENPS, LPGAT1, ANXA11, PKMYT1, BCL2L2, KIN, TMEM234, BLTP3A, PDZK1, PTS, RYK, C9, TBC1D22A, RPL21,
ZDHHC17, EPHB6, NUDT3, UFD1, EIF3G, SP140L, TUT1, NABP1, SMAP2, DUSP4, HADH, SULT4A1, KIF13A, CCDC28A-AS1, RALGDS, MRPL21, C1orf35, GPBP1, EMILIN1, CDKL1, CACNA1H, FBXO41, CATSPERD, KIFC3, DNAH11,
TTLL13, MED20, ARPC4-TTLL3, TADA1, NTPCR, CLIC2, IL6R, SRFBP1, ROBO3, IL17RA, DOHH, TTLL10, MMACHC, TRERF1, KLK2, STK25, WDR49, RPL6, NRAS, DCHS1, CNOT6L, AKR1C3, DCUN1D2, C12orf57, SMAD4,
PMPCB, TAB3, NAGK, BFSP1, DEMA1, H1-4, PVRIG, GON4L, TPM2, MEIS1, BRPF3, ACTL10, MARK2, ANKRD28, RIMOC1, ASNSD1, NUP62, MIA3, GHDC, ETHE1, GSK3B, RALA, JPT2, MYDGF, USP40,
ATP5F1A, SMIM3, PRPSAP2, DHPS, SLC2A3, TCEA1, NDRG2, ZNF671, EEF2K, CDHR3, PPP1R16B, EFNA1, FRMD6, PARP4, EXOG, H2BC13, EPN2, ANAPC11, ARHGEF6, SEPHS1, RNPS1, ANK1, GPHRA, NARF, ERBB2,
WEE1, KIFC2, CCL3, CALCR, PLXDC1, IL16, LMNTD2, DTWD1, HECA, COPS4, CCDC71, C19orf53, CCDC169, ZNF518B, KCNB1, ACOX2, RPS21, PDCD6IP, BCKDHA, OGFRL1, HEBP2, COG6, IFT43, CSF3, ARHGAP32,
CTBP1, PRXL2B, FAM219A, ITPR1, PHF7, UPP1, CEACAM19, NAPEPLD, CLTA, BBOF1, VDAC2, SDE2, TEAD1, TAS2R19, HSPG2, MOSPD1, TTF1, USP22, EGF, AHCY, KIAA0586, ZNF653, MEF2A, HIKESHI, OSBPL6,
SYNPO, ULBP2, SMIM10L2A, BBS7, PPIL6, MRPS18B, NDUFAF3, KIAA1671, ODC1, SKIL, FZD4, ANXA3, PNPLA1, SPTY2D1, KATNIP, TEP1, DHTKD1, ITIH1, ABCD3, RNF138, DCAF4, SNAP29, COA6, SPIN4, NSUN7,
RBM45, OSBPL7, MED7, POLR2H, TEAD2, PRTFDC1, CIB1, CDC50A, CLMP, HBQ1, RACGAP1, UFSP1, TAF11, C9orf40, ITSN1, NADK, EIF3D, AMACR, DMTF1, PRKAR1A, TBX15, FYCO1, CHORDC1, COPS6, RNF150,
EIF3K, SLC25A1, SMPD3, KDM8, ZHX3, CASP6, ACTMAP, CHD9, TCTN3, PPP2R5A, FAM124B, EPHB3, MAPKAPK5, RUSC2, CARNMT1, ZNF582, KCNQ4, PGF, CYP17A1, ERGIC1, SREK1, ZNF765, PENK, FAN1, RCC1,
PIM2, PKHD1L1, MAST3, ZNF761, YTHDC2, IQCF3, TRIM29, SDSL, SETD5, ZNF772, PGAM1, PSME3IP1, ABCA2, NUDT2, PSME3, ZNF804B, GPM6A, NAMPT, YIPF3, CHEK2, SUN1, SFXN1, SPACA6, THYN1, RGS16,
PPP2R1A, ZCWPW1, CCL25, PIGX, ZNF800, IKZF4, IFNA2, PLEKHH2, ZNF446, HDGFL2, HMGN3, PHIP, PTK2B, GPSM2, DHX30, GON7, CXCR3, GRPEL2, TYROBP, CHERP, ZSCAN20, TMEM50B, BRSK2, VTI1A, NOL6,
MTPAP, PPP2R5E, ARFGAP1, MRPL1, FHDC1, TBX1, PRRG4, SUMO3, KIAA0319L, RBM14, ABRAXAS2, FXYD3, CDC42SE2, WDR47, PSMD7, TFIP11, LILRB4, AHI1, PDZK1IP1, MDC1, POLR1D, DNASE1L3, NGLY1, SLC39A8, TARBP2,
CDKN1C, MTERF3, WASHC2A, EIF2AK4, ACVR1B, ATP6AP1L, TACR2, BCLAF1, TIGD4, KCNMB2, PDE12, CATSPERB, SPRING, PSMD10, FUCA2, MISP3, POLD1, ADISSP, ZNF497, RASSF2, PPIF, ZNF329, XYLT2, SFXN2, VPS13B,
MPG, GATAD1, PTPRS, TWF2, UQCC1, NPC2, SPAG7, NPPC, SMG9, OXNAD1, TREX1, SLU7, DIXDC1, HS3ST3A1, KPNA1, FAM32A, DUSP2, ANKRD36B, ZNF625, IFT172, ISLR2, TXLNG, POLR1F, ZNF44, TRIM50,
DENND6A, MINK1, CSTF1, C11orf98, ALG3, ARMC5, TTC6, COPS8, KIF9, DHRS12, NOL10, EDC4, OMA1, CCDC134, HK1, PFN2, UBE2D2, SHF, SPRYD4, SCRN2, SLC38A9, IL40, TMEM86A, MPHOSPH6, SIRAL2,
GOLPH3, PAPSS2, ZER1, USP21, EXTL3, BTBD1, PHKA2, DYNLL2, UBA1, KLHL26, CD63, TPP2, TAMM41, LPCAT4, POP1, DMXL1, ARL4D, BORCS7, BRD10, BTG1, CFP, TMED1, TIAM1, DPF3, RBM5,
TMX1, PPP1R35, ZBED8, SPHK2, WDSUB1, PSD4, ASIC1, NQO1, DLEC1, RBM38, UCP3, CENPP, ARMC7, C1GALT1C1, DOLK, D2HGDH, STAP2, ATF5, PLCL1, VRK3, E2F2, XRCC4, CCDC8, NUP188, TBCE,
ERCC2, SLC43A3, TAF5, BRD4, HIRA, APLP2, IGSF8, NRIP2, TUFM, ITGAL, ASCC2, XK, ADARB1, ZNF584, ESS2, GPATCH11, NAV3, GPR108, PIGY, FAAH2, FASTKD3, RASA2, KCTD4, ARHGAP11B, TMEM150B,
SDF2, GNS, RTCA, THADA, RING1, MARCHF9, ZNF644, DGUOK, REV3L, TMED5, ZNF280A, NDUFA1, RAB30, UBB, PRP4K, STKLD1, PILRB, PRPSAP1, EVA1C, ZNF579, ORC5, C8orf88, HSPB1, ZNF619, TRAK2,
AKIP1, WDR31, CHD1, CDC34, DALRD3, TRAV29DV5, TRIM66, ACAD10, METTL3, WBP1, PDS5B, BICDL1, HPF1, ZNF343, NUP210, KLHL11, ADAR, ALKBH8, UPF3A, PPP4R4, KRR1, VPS36, MAN2B2, ZBTB17, GIGYF2,
HNRNPUL1, ODF4, NOP58, C6orf141, IFT80, STIMATE, GAPDHS, TRPV1, NCAPD3, PIEZO1, CEP57, PITPNM3, UCN2, DPP8, MPO, BASP1, FBXL5, PRPF18, TRAPPC10, COA5, DLG5, INTU, MSH3, SBNO2, CCNB1IP1,
GSDMA, CHFR, SH2B1, ATXN2, SYT17, ICAM4, GPR132, LYRM2, DIMT1, E2F3, TM2D1, NAGLU, BORCS8, PPWD1, PRPF40A, NICN1, ANKZF1, TRBV6-1, CD226, GLA, COMMD4, YBX2, CEACAM7, ROPN1L, AP2A1,
PSMA5, ADAT1, C10orf105, MIPOL1, CBR3, FCGR2A, SIN3B, IDH3G, SLC5A3, OTUD7A, SLC35F1, IGFBP4, ZNF133, KRT8, TMEM161A, MED18, ALDH5A1, C19orf81, NIPSNAP3B, ETFA, PDIA5, IL15RA, WDR86, SEPHS2, PTRH2
